GO term: old mitotic spindle pole body
Species: Candida dubliniensis CD36
Database: Gene Ontology annotations
Description: The spindle pole body that exists in a cell prior to spindle pole body duplication. An old spindle pole body segregates to the daughter cell upon mitosis, and lacks active proteins involved in signaling exit from mitosis.
Identifier: GO:0071957
Synonyms: old SPB
Parent terms: is a mitotic spindle pole body
Aspect: cellular component
Evidence codes: IEA electronic annotation

Genes annotated directly: located in, IEA (10):
- BUB1 (protein kinase)
- BUB2 (Bub2p)
- CD36_32280 (uncharacterized protein)
- CDC15 (serine/threonine protein kinase)
- CDC28 (cyclin-dependent serine/threonine-protein kinase)
- CLB2 (B-type cyclin)
- CLB4 (B-type cyclin)
- MOB1 (Mob1p)
- SPC98 (Spc98p)
- TUB4 (gamma-tubulin)
